GO term: imidazoleglycerol-phosphate dehydratase activity
Species: Escherichia coli K-12
Database: Gene Ontology annotations
Description: Catalysis of the reaction: D-erythro-1-(imidazol-4-yl)glycerol 3-phosphate = 3-(imidazol-4-yl)-2-oxopropyl phosphate + H2O.
Identifier: GO:0004424
Synonyms: imidazoleglycerol phosphate dehydratase activity
Parent terms: is a hydro-lyase activity
Aspect: molecular function
Evidence codes: IBA biological aspect of ancestor; IEA electronic annotation

Genes annotated directly (1):
- hisB (imidazoleglycerol-phosphate dehydratase/histidinol-phosphatase): enables, IEA; IBA
